Pcgf1 (polycomb group ring finger 1)
Mus musculus, TransmiR v3, ChIP-seq

Level 1: binding at a predicted promoter (71):
mmu-let-7i mmu-mir-101c mmu-mir-107 mmu-mir-1199 mmu-mir-12180 mmu-mir-12181 mmu-mir-12191 mmu-mir-12192 mmu-mir-12200 mmu-mir-12201 mmu-mir-12203 mmu-mir-12205 mmu-mir-1231 mmu-mir-126a mmu-mir-1271 mmu-mir-139 mmu-mir-17 mmu-mir-18a mmu-mir-1970c mmu-mir-19a mmu-mir-19b-1 mmu-mir-203b mmu-mir-20a mmu-mir-26b mmu-mir-3058
mmu-mir-3063 mmu-mir-3081 mmu-mir-3092 mmu-mir-3093 mmu-mir-3104 mmu-mir-33 mmu-mir-331 mmu-mir-455 mmu-mir-483 mmu-mir-486a mmu-mir-504 mmu-mir-5100 mmu-mir-5104b mmu-mir-5106 mmu-mir-5126 mmu-mir-5129 mmu-mir-5620 mmu-mir-6236 mmu-mir-6369 mmu-mir-6546 mmu-mir-6899 mmu-mir-690 mmu-mir-692-2 mmu-mir-6926 mmu-mir-6929
mmu-mir-6939 mmu-mir-6940 mmu-mir-6941 mmu-mir-6944 mmu-mir-701 mmu-mir-7012 mmu-mir-7040 mmu-mir-7042 mmu-mir-7044 mmu-mir-7047 mmu-mir-706 mmu-mir-721 mmu-mir-760 mmu-mir-763 mmu-mir-8105 mmu-mir-8109 mmu-mir-8114 mmu-mir-8120 mmu-mir-9-1 mmu-mir-92a-1 mmu-mir-9b-1

Level 2: binding at a promoter supported by high-throughput data (109):
- mmu-let-7b
- mmu-let-7c-2
- mmu-mir-103-1
- mmu-mir-103-2
- mmu-mir-124-3
- mmu-mir-135b
- mmu-mir-149
- mmu-mir-153
- mmu-mir-155
- mmu-mir-181c
- mmu-mir-181d
- mmu-mir-188
- mmu-mir-1902
- mmu-mir-1927
- mmu-mir-1931
- mmu-mir-1933
- mmu-mir-193a
- mmu-mir-1960
- mmu-mir-1962
- mmu-mir-1966
- mmu-mir-1b
- mmu-mir-203
- mmu-mir-207
- mmu-mir-218-2
- mmu-mir-28a
- mmu-mir-29b-2
- mmu-mir-29c
- mmu-mir-3060
- mmu-mir-3061
- mmu-mir-3075
- mmu-mir-3087
- mmu-mir-3094
- mmu-mir-31
- mmu-mir-3108
- mmu-mir-3109
- mmu-mir-3112
- mmu-mir-326
- mmu-mir-340
- mmu-mir-346
- mmu-mir-3473f
- mmu-mir-3473g
- mmu-mir-362
- mmu-mir-500
- mmu-mir-501
- mmu-mir-5101
- mmu-mir-5122
- mmu-mir-5123
- mmu-mir-5130
- mmu-mir-5131
- mmu-mir-532
- mmu-mir-5623
- mmu-mir-5624
- mmu-mir-5710
- mmu-mir-574
- mmu-mir-6353
- mmu-mir-6391
- mmu-mir-6392
- mmu-mir-6403
- mmu-mir-6901
- mmu-mir-6904
- mmu-mir-6908
- mmu-mir-6914
- mmu-mir-6915
- mmu-mir-6916
- mmu-mir-6919
- mmu-mir-6920
- mmu-mir-6921
- mmu-mir-6922
- mmu-mir-6930
- mmu-mir-6931
- mmu-mir-6934
- mmu-mir-6935
- mmu-mir-6936
- mmu-mir-694
- mmu-mir-6951
- mmu-mir-6954
- mmu-mir-6958
- mmu-mir-6964
- mmu-mir-6973b
- mmu-mir-6976
- mmu-mir-6991
- mmu-mir-6993
- mmu-mir-6997
- mmu-mir-7005
- mmu-mir-7019
- mmu-mir-7021
- mmu-mir-7026
- mmu-mir-7030
- mmu-mir-7032
- mmu-mir-7033
- mmu-mir-7036b
- mmu-mir-7041
- mmu-mir-7056
- mmu-mir-7061
- mmu-mir-7074
- mmu-mir-7080
- mmu-mir-7087
- mmu-mir-7115
- mmu-mir-7212
- mmu-mir-7225
- mmu-mir-7231
- mmu-mir-7236
- mmu-mir-7238
- mmu-mir-7243
- mmu-mir-744
- mmu-mir-7578
- mmu-mir-7659
- mmu-mir-7677
- mmu-mir-8097
